# Biosynthesis of DPAn-3-derived protectins and resolvins

Organism: Rattus norvegicus
Source: Reactome, Enrichment Map gene sets
Note: members projected from human orthologs

Genes (2):
- Alox15 (arachidonate 15-lipoxygenase)
- Alox5 (arachidonate 5-lipoxygenase)

Identifier: R-RNO-9026286.1
